Organism: Arabidopsis thaliana
Source: Gene Ontology annotations
Aspect: molecular function
Evidence codes: IDA direct assay; IEA electronic annotation

Genes annotated directly (3):
- AT5G37940 (Zinc-binding dehydrogenase family protein): enables, IDA PMID:41491070
- AT5G37980 (Zinc-binding dehydrogenase family protein): enables, IDA PMID:41491070
- AT5G38000 (Zinc-binding dehydrogenase family protein): enables, IDA PMID:41491070

Genes annotated directly: enables, IEA (21):
VEP1, ACX1, ACX5, ACX4, DET2, AT3G06690, ACX3, AT5G58750, PYRD, AT2G16530, PYD1, IBR3, IVD, ACX2, AT5G16010, AT3G43840, AT1G72590, SDH1-1, CER10, SDH1-2, ACX6

Further genes annotated to more specific terms (54):
ACD2, AER, AOR, AT1G06620, AT1G09400, AT1G15710, AT1G26320, AT1G36580, AT1G65560, AT1G74470, AT2G07640, AT3G03080, AT3G45770, AT3G49640, AT3G59845, AT3G63510, AT4G38890, AT5G16960, AT5G16980, AT5G16990, AT5G17000, AT5G34930, AT5G37960, AT5G47970, AT5G63290,
AT5G67220, BAN, DWF1, DWF5, FK, GLDH, hemf2, HEMG2, HY2, LIN2, MOD1, MS2, OPR1, OPR2, OPR3, PCB2, PDS3, POR C, PORA, PORB, PPOX, SDH2-1, SDH2-2, SDH2-3, SDH3-1,
SDH3-2, SDHAF2, SDRB, ZDS

GO term: oxidoreductase activity, acting on the CH-CH group of donors
Catalysis of an oxidation-reduction (redox) reaction in which a CH-CH group acts as a hydrogen or electron donor and reduces a hydrogen or electron acceptor.
Identifier: GO:0016627
Parent terms: is a oxidoreductase activity
Child terms with annotated genes: succinate dehydrogenase activity (8); dihydroorotate dehydrogenase activity (1); phytoene dehydrogenase activity (1); oxidoreductase activity, acting on the CH-CH group of donors, NAD or NADP as acceptor (48); oxidoreductase activity, acting on the CH-CH group of donors, cytochrome as acceptor (1); oxidoreductase activity, acting on the CH-CH group of donors, oxygen as acceptor (12); oxidoreductase activity, acting on the CH-CH group of donors, quinone or related compound as acceptor (8); oxidoreductase activity, acting on the CH-CH group of donors, iron-sulfur protein as acceptor (2); steroid dehydrogenase activity, acting on the CH-CH group of donors (2); oxidoreductase activity, acting on the CH-CH group of donors, with a flavin as acceptor (3); protoporphyrinogen oxidase activity (2)
